Relations of Homo sapiens DCDC1 in MSigDB transcription factor motif sets, through Pathway Commons

DCDC1 has its expression controlled by AR; ATF3; CUX1; DBP; ELK1; EN1; FOXA1; FOXA2; FOXJ2; HAND1; HOXA4; IRF1; JUN; ONECUT1; PBX1; POU1F1; POU3F1; RFX1; TCF3; TLX2; ZEB1.